# ENOPH1

Organism: Homo sapiens
Source: miEAA, NPInter mature

microRNAs (20):
- hsa-miR-4329
- hsa-miR-192-3p
- hsa-miR-597-5p
- hsa-miR-302d-3p
- hsa-miR-466
- hsa-miR-222-3p
- hsa-miR-215-5p
- hsa-miR-4303
- hsa-miR-9-3p
- hsa-miR-302b-3p
- hsa-miR-4261
- hsa-miR-590-3p
- hsa-miR-3156-5p
- hsa-miR-4255
- hsa-miR-340-3p
- hsa-miR-221-3p
- hsa-miR-3126-3p
- hsa-miR-142-3p
- hsa-miR-124-3p
- hsa-miR-494-3p
